Organism: Caenorhabditis elegans
Source: WormEnrichr library Coexpression Predicted GO Molecular Function 2018
Set type: genes predicted for the term from their co-expression with genes already linked to it

Genes (175):
abhd-3.2, abt-4, AC3.5, ace-2, acl-7, aco-2, acox-1.1, acox-1.4, acox-1.6, adk-1, ads-1, alh-1, alh-12, alh-3, alh-6, amt-4, anmt-2, anmt-3, apy-1, aqp-7, asb-2, asg-2, asm-2, asp-1, asp-2,
asp-3, asp-5, azin-1, B0303.11, B0395.3, bar-1, bcat-1, best-14, bli-3, C04E12.4, C14H10.3, C18B2.5, C26B9.5, C31H5.6, C38H2.2, C45E5.1, cah-4, cept-1, cest-1.2, cest-2.2, cpna-1, cpr-4, cpr-5, cpz-2, csq-1,
ctl-2, ctsa-1.1, ctsa-2, ctsa-3.1, cyp-33C9, daf-22, dapk-1, dhcr-24, dhs-3, dpyd-1, ech-5, eelo-2, elo-1, elo-2, elo-3, elo-6, eppl-1, exc-15, F09E5.3, F22E12.1, F32H5.1, F35C8.5, F56F10.1, fard-1, fat-4,
fat-6, fshr-1, fut-1, gba-1, gcp-2.1, gcst-1, ges-1, gldc-1, glt-1, gly-5, gly-8, gob-1, gon-1, gon-2, got-1.2, gsnl-1, gst-36, gta-1, haao-1, haf-4, haf-9, him-4, hmit-1.3, hpd-1, inx-16,
ipgm-1, itr-1, K02F3.2, K07E3.4, K12H4.7, kcc-1, kcc-2, klo-1, klp-4, kmo-1, lev-11, ltah-1.2, mct-3, mct-4, mdh-1, mop-25.1, mrp-1, mrp-3, mxl-3, nep-2, nhx-2, nhx-8, nkb-3, nuo-5, oatr-1,
pbo-4, pck-2, pcp-1, pcp-2, pcp-3, pcp-4, pept-1, pgp-11, pgp-3, pmt-1, pmt-2, prdh-1, R07E3.1, R09F10.1, rhr-1, sdha-1, slc-36.2, sma-10, smd-1, spl-1, spl-3, sulp-7, T16G12.1, tba-4, tdo-2,
tnt-2, tpi-1, tps-1, tps-2, trak-1, ugt-12, ugt-17, ugt-58, unc-22, upb-1, vha-11, vha-12, vha-16, vha-5, vha-6, Y16B4A.2, Y32F6A.4, Y32F6B.1, Y47G6A.5, Y70G10A.3, Y7A5A.1, ZC434.9, zipt-13, zipt-2.1, zmp-3

Gene list: oxidoreductase activity, acting on the aldehyde or oxo group of donors, NAD or NADP as acceptor (GO:0016620)
